# R2A(WBbt:0008392)

Organism: Caenorhabditis elegans
Source: WormEnrichr library Anatomic Associations WormBase 2018
Set type: genes associated with an anatomical structure

Genes (28):
- lov-1 (Location of vulva defective 1)
- mab-23 (DM domain-containing protein mab-23)
- cho-1 (High-affinity choline transporter 1)
- ins-2 (putative insulin-like peptide beta-type 2)
- mec-6 (Mechanosensory abnormality protein 6)
- unc-17 (Vesicular acetylcholine transporter unc-17)
- arl-13 (ADP-ribosylation factor-like protein 13B)
- sop-3 (Mediator complex subunit 1;Mediator of RNA polymerase II transcription subunit 1.1)
- gly-2 (Alpha-1,6-mannosylglycoprotein 6-beta-N-acetylglucosaminyltransferase)
- mab-3 (Protein male abnormal 3)
- osm-12 (BBSome complex member bbs-7)
- mab-21 (Protein male abnormal 21)
- ldb-1 (LIM domain-binding protein 1;LIM interaction domain-containing protein)
- pkd-2 (Polycystin-2)
- arl-6 (ADP-ribosylation factor-like protein 6)
- bbs-8 (Tetratricopeptide repeat protein 8)
- eat-20 (Abnormal pharyngeal pumping eat-20)
- bbs-5 (BBSome complex member bbs-5)
- osm-5 (Intraflagellar transport protein 88 homolog)
- unc-130 (Forkhead box protein unc-130)
- ceh-13 (Homeobox protein ceh-13)
- che-2 (WD_REPEATS_REGION domain-containing protein)
- che-13 (Intraflagellar transport protein che-13)
- mab-20 (Semaphorin-2A)
- bbs-2 (BBSome complex member bbs-2)
- dmd-3 (Doublesex- and mab-3-related transcription factor dmd-3)
- bbs-1 (BBSome complex member BBS1)
- ida-1 (Receptor-type tyrosine-protein phosphatase-like ida-1)
